GO term: negative regulation of kinase activity
Species: Saccharomyces cerevisiae S288C
Database: Gene Ontology annotations
Description: Any process that stops, prevents, or reduces the frequency, rate or extent of kinase activity, the catalysis of the transfer of a phosphate group, usually from ATP, to a substrate molecule.
Identifier: GO:0033673
Synonyms: down regulation of kinase activity; down-regulation of kinase activity; downregulation of kinase activity
Parent terms: is a negative regulation of phosphorylation; is a negative regulation of catalytic activity; is a regulation of kinase activity
Child terms with annotated genes: negative regulation of protein kinase activity (3)
Aspect: biological process
Evidence codes: IMP mutant phenotype

Genes annotated directly (1):
- YIH1 (Yih1p): involved in, IMP PMID:21239490

Further genes annotated to more specific terms (3):
- TEF1 (translation elongation factor EF-1 alpha)
- CDC6 (AAA family ATPase CDC6)
- TEF2 (translation elongation factor EF-1 alpha)
